microRNA set: Alx4
Species: Mus musculus
Database: miEAA, miRTarBase mature

microRNAs (2):
- mmu-miR-693-3p
- mmu-miR-692
